Transcription factor: BAZ2B (bromodomain adjacent to zinc finger domain 2B)
Species: Homo sapiens
Database: ChEA3 tissue library, other lower GI
Content: genes co-expressed with the factor in samples of this tissue

Co-expressed genes (300):
NOPCHAP1 RPAP2 FGF13 INTU SHPRH CLN5 BPTF KYNU TAS2R30 ZNF562 CCDC125 MBD5 RP11-1264N5.1 LCLAT1 THADA AC092881.1 ALMS1 MMS22L RP11-631M6.3 SMAD2 ZNF280D INTS6 RP11-124L9.2 GADL1 ADAM32
MGA KLRD1 CPLANE1 SHOC1 TEX9 TMEM14EP ANKRD36 TIGD1 DDX18P5 POU5F2 TET2 PSMD10P1 RP11-351O1.4 AL023806.1 CFAP69 SPATA6L ZNF471 KMT2C FRK TNRC6B ANKRD36C RNF138P1 SRD5A1 KDM5A RP11-329J18.4
UNC80 RP11-393I2.2 AC008072.1 BIRC6 SPICE1 FBXO15 RP11-453N18.1 RP11-274J7.3 TAS2R64P CTD-2554C21.2 ZC3H11D MIPOL1 XRCC2 CCDC169 ZNF121 TAS2R13 FAM228B MAPK6P3 AKAP9 CYB5R4 CYP46A1 KIAA0825 USP34 CCDC171 RP11-474L11.5
ZBTB37 ZNF292 ERVW-1 MYO9A RALGAPA1 DNAH14 RP11-157K17.5 ASB3 RP11-484L7.2 COA1 RP11-536C10.3 RP11-455G16.1 TPH2 TTC7B ZNF333 RP11-5N19.3 ZNF445 RP11-749H20.3 ZNF451 PCM1 HELB AP002962.1 LHFPL5 PHF3 KCNB1
RP11-631M21.7 ZNF460 RP11-52I18.1 CHD2 AP004289.1 DDHD1 RP11-39E3.5 RP11-775J23.2 KMT2A TRAPPC3L PHF20L1 RP1-37M3.8 SMG1P3 RP11-406H23.5 VPS13B DOCK7 PHF14 BLTP1 RP11-317B17.4 TAS2R3 RP11-177N22.2 SLC2A3P4 USP17L7 HERC1 FSIP2
ZNF480 ATM DDX18P1 JMJD1C TAS2R50 PDHA1P1 AC006994.1 MACF1 RIF1 BRWD1 ARID1B CCDC144BP ZNF670-ZNF695 SACK1A AP000769.1 ZBED6 AC000367.1 AC124312.1 SMG1 RP4-591B8.2 MARK2P8 RTTN TBC1D32 RAD17P2 DST
SERPINA10 SSBP2 PHB1P2 TPR RP11-420A21.1 RP11-432B6.1 RP11-231N9.1 MYCBP2 TRPS1 FAM241A AC159540.14 GDAP2 DYNC2H1 ASH1L WDPCP EFHC1 CCDC144A PRELID1P3 RP11-680L20.1 RP11-539G18.1 ERCC6L2 RP11-330C7.3 ZNF124 SZT2 RP11-182I10.2
NEGR1 ZNF91 RP11-556O9.4 KIAA1328 CNTRL RP11-508N12.3 AKR1B15 REL B4GALNT2 ATAD2B FCRL5 ZNF638 MAB21L3 RP11-22B10.3 NOTCH2NLA SYNE1 SLFN12L BDP1 ZNF37A PGBD2 RP11-95J11.1 UTRN RP11-108A14.2 TAS2R46 MTRNR2L1
LRRTM2 MKRN5P CTD-2566J3.2 MYLK3 PRH2 ARID2 CCDC122 MDN1 AC069063.2 COL10A1 AGO3 PHIP IGFL4 PLEKHA5 RP11-180P8.4 PUS7L CHCHD4P5 KCNV1 TAS2R15P CFLAR AC019070.1 NEDD4 AC104058.1 NXNL2 SMG1P1
AP004290.1 RPL36AP41 RP11-801G16.2 CCDC30 HSPE1P11 RP11-75A9.3 IFNK RP11-211A18.1 PRDM5 KMT2E TECRL ZSCAN30 ALPK1 ATP6V1G1P4 SMG1P5 RP11-346C16.1 FTH1P25 AC097721.1 CLDN20 RP11-797J4.1 AC003989.3 GOLGB1 ODF2L RP11-117N2.2 RP11-311B14.1
SNRPGP18 CTD-2540L5.9 RP11-95I19.2 TET1 ZNF141 ARIH1 RALGAPA1P1 NF1 NANOGP5 TMC2 DYNAP PATE4 RP11-9J18.1 TAS2R18P HLA-DQA1 UBR5 MTAP UGGT2 CLASP2 HYDIN2 GPR22 ZNF268 RP11-475E11.2 SECISBP2 OSTCP8
RP11-201O14.2 RP11-713H12.2 PRDX3P4 IQCF3 RP11-277I20.2 RP11-17G11.1 GPR21 TOGARAM1 RICTOR ZNF808 ATF7IP ZNF587B BOD1L1 RPL23AP50 KPNA5 SFT2D2 TAS2R63P RPL7P14 SRMP2 KCTD4 AC073052.1 PIK3C3 CDKL5 RP11-72B4.2 PREX2
